# Linoleic acid

Organism: Homo sapiens
Source: Harmonizome dataset HMDB Metabolites of Enzymes
Set type: metabolite
Association: protein-metabolite associations by manual literature curation
Measurement: association by literature curation

An octadecadienoic acid in which the two double bonds are at positions 9 and 12 and have Z (cis) steeochemistry. (Chemical Entities of Biological Interest Ontology, CHEBI_17351)

Genes (52):
- ACOT1 (acyl-CoA thioesterase 1)
- ACOT2 (acyl-CoA thioesterase 2)
- ACOT4 (acyl-CoA thioesterase 4)
- ACOT7 (acyl-CoA thioesterase 7)
- ACOT8 (acyl-CoA thioesterase 8)
- ALOX15 (arachidonate 15-lipoxygenase)
- ALOX15B (arachidonate 15-lipoxygenase type B)
- ALOX5 (arachidonate 5-lipoxygenase)
- BAAT (bile acid-CoA:amino acid N-acyltransferase)
- CYP19A1 (cytochrome P450 family 19 subfamily A member 1)
- CYP1A1 (cytochrome P450 family 1 subfamily A member 1)
- CYP1A2 (cytochrome P450 family 1 subfamily A member 2)
- CYP1B1 (cytochrome P450 family 1 subfamily B member 1)
- CYP2A13 (cytochrome P450 family 2 subfamily A member 13)
- CYP2A6 (cytochrome P450 family 2 subfamily A member 6)
- CYP2A7 (cytochrome P450 family 2 subfamily A member 7)
- CYP2B6 (cytochrome P450 family 2 subfamily B member 6)
- CYP2C18 (cytochrome P450 family 2 subfamily C member 18)
- CYP2C19 (cytochrome P450 family 2 subfamily C member 19)
- CYP2C8 (cytochrome P450 family 2 subfamily C member 8)
- CYP2C9 (cytochrome P450 family 2 subfamily C member 9)
- CYP2D6 (cytochrome P450 family 2 subfamily D member 6 (gene/pseudogene))
- CYP2E1 (cytochrome P450 family 2 subfamily E member 1)
- CYP2F1 (cytochrome P450 family 2 subfamily F member 1)
- CYP2J2 (cytochrome P450 family 2 subfamily J member 2)
- CYP2S1 (cytochrome P450 family 2 subfamily S member 1)
- CYP3A4 (cytochrome P450 family 3 subfamily A member 4)
- CYP3A43 (cytochrome P450 family 3 subfamily A member 43)
- CYP3A5 (cytochrome P450 family 3 subfamily A member 5)
- CYP3A7 (cytochrome P450 family 3 subfamily A member 7)
- CYP4B1 (cytochrome P450 family 4 subfamily B member 1)
- CYP4X1 (cytochrome P450 family 4 subfamily X member 1)
- CYP4Z1 (cytochrome P450 family 4 subfamily Z member 1)
- PLA2G10 (phospholipase A2 group X)
- PLA2G12A (phospholipase A2 group XIIA)
- PLA2G12B (phospholipase A2 group XIIB)
- PLA2G1B (phospholipase A2 group IB)
- PLA2G2A (phospholipase A2 group IIA)
- PLA2G2D (phospholipase A2 group IID)
- PLA2G2E (phospholipase A2 group IIE)
- PLA2G2F (phospholipase A2 group IIF)
- PLA2G3 (phospholipase A2 group III)
- PLA2G4A (phospholipase A2 group IVA)
- PLA2G4B (phospholipase A2 group IVB)
- PLA2G4C (phospholipase A2 group IVC)
- PLA2G4D (phospholipase A2 group IVD)
- PLA2G4E (phospholipase A2 group IVE)
- PLA2G4F (phospholipase A2 group IVF)
- PLA2G5 (phospholipase A2 group V)
- PLA2G6 (phospholipase A2 group VI)
- PLAAT3 (phospholipase A and acyltransferase 3)
- PLB1 (phospholipase B1)

Link: http://www.hmdb.ca/metabolites/HMDB00673
